Gene list: Norovirus Hu/GII.12/CGMH39/2010/TW ORF1
Species: Homo sapiens
Database: Enrichr library Virus-Host PPI P-HIPSTer 2020
Set type: human proteins that interact, or are predicted to interact, with a virus or viral protein
Resource: http://phipster.org/

Genes (54):
- SQSTM1 (sequestosome 1)
- DYNC1H1 (dynein cytoplasmic 1 heavy chain 1)
- YWHAB (tyrosine 3-monooxygenase/tryptophan 5-monooxygenase activation protein beta)
- CSNK2A1 (casein kinase 2 alpha 1)
- CBX5 (chromobox 5)
- VCAM1 (vascular cell adhesion molecule 1)
- NPM1 (nucleophosmin 1)
- TERF1 (telomeric repeat binding factor 1)
- CDK2 (cyclin dependent kinase 2)
- TERF2 (telomeric repeat binding factor 2)
- SERPINF2 (serpin family F member 2)
- YWHAQ (tyrosine 3-monooxygenase/tryptophan 5-monooxygenase activation protein theta)
- YWHAZ (tyrosine 3-monooxygenase/tryptophan 5-monooxygenase activation protein zeta)
- YWHAH (tyrosine 3-monooxygenase/tryptophan 5-monooxygenase activation protein eta)
- PSMC4 (proteasome 26S subunit, ATPase 4)
- PSMC1 (proteasome 26S subunit, ATPase 1)
- GRB2 (growth factor receptor bound protein 2)
- TARS1 (threonyl-tRNA synthetase 1)
- TP53 (tumor protein p53)
- BAG3 (BAG cochaperone 3)
- PSMC2 (proteasome 26S subunit, ATPase 2)
- ATM (ATM serine/threonine kinase)
- B2M (beta-2-microglobulin)
- SRC (SRC proto-oncogene, non-receptor tyrosine kinase)
- HSP90AB1 (heat shock protein 90 alpha family class B member 1)
- CD8A (CD8 subunit alpha)
- PSMD1 (proteasome 26S subunit, non-ATPase 1)
- EP300 (EP300 lysine acetyltransferase)
- EZR (ezrin)
- CTNNB1 (catenin beta 1)
- TRIB3 (tribbles pseudokinase 3)
- BRCA1 (BRCA1 DNA repair associated)
- STAT3 (signal transducer and activator of transcription 3)
- SUMO2 (small ubiquitin like modifier 2)
- STAT1 (signal transducer and activator of transcription 1)
- CUL1 (cullin 1)
- ABL1 (ABL proto-oncogene 1, non-receptor tyrosine kinase)
- MSN (moesin)
- YWHAG (tyrosine 3-monooxygenase/tryptophan 5-monooxygenase activation protein gamma)
- TAP2 (transporter 2, ATP binding cassette subfamily B member)
- TK1 (thymidine kinase 1)
- HSP90AA1 (heat shock protein 90 alpha family class A member 1)
- SIRT1 (sirtuin 1)
- LILRB1 (leukocyte immunoglobulin like receptor B1)
- FN1 (fibronectin 1)
- YWHAE (tyrosine 3-monooxygenase/tryptophan 5-monooxygenase activation protein epsilon)
- CUL3 (cullin 3)
- VCP (valosin containing protein)
- TRAF2 (TNF receptor associated factor 2)
- PAICS (phosphoribosylaminoimidazole carboxylase and phosphoribosylaminoimidazolesuccinocarboxamide synthase)
- ELAVL1 (ELAV like RNA binding protein 1)
- ESR1 (estrogen receptor 1)
- SFN (stratifin)
- EGFR (epidermal growth factor receptor)
